Disease: neuronal ceroid lipofuscinosis 1
Species: Danio rerio
Database: Alliance of Genome Resources disease annotations
Description: A neuronal ceroid lipofuscinosis that is characterized by variable age of onset of symptoms (progressive dementia, seizures, and progressive visual failure) and lipopigment pattern of granular osmiophilic deposits, and has material basis in homozygous or compound heterozygous mutation in the PPT1 gene on chromosome 1p34.
Identifier: DOID:0110721
Synonyms: CLN1; INCL; infantile neuronal ceroid lipofuscinosis (INCL); neuronal ceroid lipofuscinosis 1, infantile; neuronal ceroid lipofuscinosis 1, variable age of onset; neuronal ceroid lipofuscinosis, infantile
Parent terms: is a autosomal recessive disease; is a neuronal ceroid lipofuscinosis
Evidence codes: IEA electronic annotation

Associated genes (2):
- ppt1 (palmitoyl-protein thioesterase 1 (ceroid-lipofuscinosis, neuronal 1, infantile)): implicated via orthology, IEA based on PPT1 (Hsa), Ppt1 (Dme), Ppt1 (Mmu)
- cln3 (CLN3 lysosomal/endosomal transmembrane protein, battenin): implicated via orthology, IEA based on Cln3 (Dme)
